trehalose biosynthetic process
Escherichia coli K-12, Gene Ontology annotations

The chemical reactions and pathways resulting in the formation of trehalose, a disaccharide that consists of two molecules of glucose and is isomeric with sucrose.

Identifier: GO:0005992
Synonyms: mycose biosynthesis; mycose biosynthetic process; mykose biosynthesis; mykose biosynthetic process; trehalose anabolism; trehalose biosynthesis
Parent terms: is a trehalose metabolic process; is a disaccharide biosynthetic process
Aspect: biological process
Evidence codes: IEA electronic annotation; IMP mutant phenotype

Genes annotated directly (2):
- otsA (trehalose-6-phosphate synthase): involved in, IMP PMID:3131312; IMP PMID:8837441; IEA
- otsB (trehalose-6-phosphate phosphatase): involved in, IMP PMID:8837441; IEA
